proximal renal tubular acidosis-ocular anomaly syndrome
Drosophila melanogaster, Alliance of Genome Resources disease annotations

A renal tubular acidosis characterized by a decreased renal HCO3- threshold that has material basis in homozygous mutation in the SLC4A4 gene on chromosome 4q13.

Identifier: DOID:0061195
Synonyms: autosomal recessive proximal renal tubular acidosis with ocular abnormalities and impaired intellectual development; proximal renal tubular acidosis with ocular abnormalities and impaired intellectual development; proximal renal tubular acidosis with ocular abnormalities and mental retardation; proximal RTA, autosomal recessive; PRTAO; SLC4A4-related condition
Parent terms: is a autosomal recessive disease; is a proximal renal tubular acidosis; is a intellectual disability; is a glaucoma
Evidence codes: IEA electronic annotation

Associated genes (1):
- Ndae1 (Na[+]-driven anion exchanger 1): implicated via orthology, IEA based on SLC4A4 (Hsa)
